Compounds and their targets, DGIdb
Organism: Homo sapiens
Each line gives the genes, then the name.

IFNA1 (NCI); DIABLO (NCI); CDKN1A (NCI) -> CASPASE INHIBITOR
IFNA1 (TTD) -> Low-dose oral interferon
IFNA1 (binder; ChEMBL); IFNA13 (binder; ChEMBL) -> FARALIMOMAB
IFNA2 (TTD) -> IFN-alpha
IFNA2 (TTD) -> NADOFARAGENE FIRADENOVEC
IFNA2 (TTD) -> Interferon-alpha lozenge
IFNA2 (TTD) -> NOVAFERON
IFNA2 (TTD) -> AGS-009
IFNA2 (TTD) -> Human interferon alpha oral
IFNA2 (TTD) -> Interferon alpha 2a
IFNA2 (TTD) -> Ad-IFN-alpha
IFNA2 (TTD) -> IFN alpha kinoid
IFNA2 (TTD) -> Alfaferone
IFNA2 (TTD) -> Hebergel
IFNA2 (TTD); IFNG (TTD) -> CIGB-128
IFNA5 (TTD) -> Interferon alpha 5
IFNA5 (TTD) -> NAHE-001
IFNAR1 (TTD) -> Belerofon
IFNAR1 (TTD) -> EMZ701
IFNAR1 (TTD) -> R-IFN-1a
IFNAR1 (TTD); TLR9 (TTD) -> Zadaxin/lamivudine
IFNAR1 (TdgClinicalTrial); IFNAR2 (TdgClinicalTrial) -> INTERFERON ALFA
IFNAR1 (TdgClinicalTrial); IFNAR2 (TdgClinicalTrial) -> MODIFIED IFN-ALPHA
IFNAR1 (TdgClinicalTrial); IFNAR2 (TdgClinicalTrial) -> MODIFIED IFN-BETA
IFNAR1 (agonist; GuideToPharmacology) -> IFN-β
IFNAR1 (antibody, inhibitor; ChEMBL, GuideToPharmacology, PharmGKB, TTD); IFNAR2 (TTD) -> ANIFROLUMAB
IFNAR2 (TTD) -> Alfa-interferon
IFNAR2 (TdgClinicalTrial); IFNAR1 (TdgClinicalTrial) -> PEGINTERFERON ALFACON-1
IFNAR2 (agonist; ChEMBL); IFNAR1 (agonist; ChEMBL); IFNA2 (TTD) -> ALBINTERFERON ALFA-2B
IFNAR2 (agonist; ChEMBL, TEND, TTD, TdgClinicalTrial); IFNAR1 (agonist; ChEMBL, TEND, TdgClinicalTrial) -> INTERFERON ALFACON-1
IFNAR2 (agonist; ChEMBL, TEND, TdgClinicalTrial); IFNAR1 (agonist; ChEMBL, TEND, TdgClinicalTrial); IFNA2 (TTD) -> INTERFERON ALFA-N3
IFNB1 (TTD) -> AZ-01, PEGylated interferon-beta
IFNB1 (TTD) -> Interferon beta 1a inhalation - Synairgen
IFNB1 (TTD) -> ARX-424
IFNB1 (TTD) -> NU-100
IFNB1 (TTD) -> Biferonex
IFNB1 (TTD) -> PEGylated IFN beta 1-a
IFNB1 (TTD) -> LYOPHILIZED HUMAN RECOMBINANT INTERFERON-BETA 1A FP-1201
IFNB1 (TTD) -> Gene therapy, IFN-b
IFNB1 (TTD) -> TV-1390
